Organism: Candidozyma auris
Source: Gene Ontology annotations
Aspect: biological process
Evidence codes: IEA electronic annotation

Genes annotated directly (1):
- B9J08_002080: acts upstream of or within, IEA

GO term: potassium ion import across plasma membrane
The directed movement of potassium ions from outside of a cell, across the plasma membrane and into the cytosol.
Identifier: GO:1990573
Parent terms: is a potassium ion transmembrane transport; is a inorganic cation import across plasma membrane
